Disease: terminal osseous dysplasia
Species: Homo sapiens
Database: Rat Genome Database disease ontology annotations
Description: A syndrome characterized by skeletal dysplasia of the limbs, pigmentary defects of the skin, and recurrent digital fibroma during infancy that has material basis in heterozygous mutation in the FLNA gene on chromosome Xq28.
Identifier: DOID:0112149
Synonyms: digital osseous dysplasia with facial pigmentary defects and multiple frenula; ODPD; ODPF; ODPF syndrome; terminal osseous dysplasia and pigmentary defects; terminal osseous dysplasia-pigmentary defects syndrome
Parent terms: is a X-linked monogenic disease; is a autosomal dominant disease; is a pigmentation disease; is a syndrome; is a osteochondrodysplasia; is a Congenital Foot Deformities; is a Congenital Hand Deformities
Evidence codes: IAGP association of genotype and phenotype

Genes annotated directly (1):
- FLNA (filamin A): IAGP from OMIM; IAGP from ClinVar PMID:10982489; IAGP from ClinVar PMID:17576681; 2 more
